Set: megacolon
Species: Homo sapiens
Database: Harmonizome dataset GWASdb SNP-Disease Associations
Description: A colonic disease that is characterized by an abnormal dilation of the colon. (Human Disease Ontology, DOID_11372)
Link: http://jjwanglab.org/gwasdb/gwasdb2/gwasdb2/go_trait/DOID:11372
Set type: disease
Association: gene-disease associations by manual GWAS curation
Measurement: genetic association by data aggregation from genome-wide association and other genetic association studies

Genes (23):
RET CSGALNACT2 RASGEF1A GFRA1 KIR2DS4 NRG1 ABHD1 TACC2 GNG4 ABLIM1 TCERG1L ANTXRL CAPN5 ADARB2 MCC GJA8 UGT1A1 MED20 PEBP4 CNTN4 SORCS3 GRM8 AUTS2
